# primary autosomal recessive microcephaly 21

Organism: Xenopus laevis
Source: Alliance of Genome Resources disease annotations
Evidence codes: IEA electronic annotation

A primary autosomal recessive microcephaly that has material basis in homozygous mutation in the NCAPD2 gene on chromosome 12p13.

Associated genes (1):
- ncapd2.S (non-SMC condensin I complex subunit D2 S homeolog): implicated via orthology, IEA based on NCAPD2 (Hsa)

Identifier: DOID:0051032
Synonyms: MCPH21
Parent terms: is a autosomal recessive primary microcephaly
